carboxylase
Homo sapiens, Harmonizome dataset GeneRIF Biological Term Annotations

Set type: biological term
Association: gene-biological term associations from literature-supported statements describing functions of genes
Measurement: association by literature curation

Genes (22):
- F9 (coagulation factor IX)
- PCCB (propionyl-CoA carboxylase subunit beta)
- OXCT1 (3-oxoacid CoA-transferase 1)
- MCCC2 (methylcrotonyl-CoA carboxylase subunit 2)
- HLCS (holocarboxylase synthetase)
- NQO1 (NAD(P)H quinone dehydrogenase 1)
- ACLY (ATP citrate lyase)
- PRKAA2 (protein kinase AMP-activated catalytic subunit alpha 2)
- ACACB (acetyl-CoA carboxylase beta)
- MID1IP1 (MID1 interacting protein 1)
- ACACA (acetyl-CoA carboxylase alpha)
- SCD (stearoyl-CoA desaturase)
- CRP (C-reactive protein)
- SIRT1 (sirtuin 1)
- STK11IP (serine/threonine kinase 11 interacting protein)
- PC (pyruvate carboxylase)
- PRKAB1 (protein kinase AMP-activated non-catalytic subunit beta 1)
- MLYCD (malonyl-CoA decarboxylase)
- MCCC1 (methylcrotonyl-CoA carboxylase subunit 1)
- GGCX (gamma-glutamyl carboxylase)
- BTD (biotinidase)
- PCCA (propionyl-CoA carboxylase subunit alpha)
